Organism: Mus musculus
Source: Enrichr library Allen Brain Atlas 10x scRNA 2021
Set type: marker genes of a cell type
Resource: https://portal.brain-map.org/

Up-regulated or higher (137):
- Lpar1 (lysophosphatidic acid receptor 1)
- Cep97 (centrosomal protein 97)
- Fnbp1 (formin binding protein 1)
- Hipk2 (homeodomain interacting protein kinase 2)
- Ndrg1 (N-myc downstream regulated gene 1)
- Phlda3 (pleckstrin homology like domain, family A, member 3)
- Slain1 (SLAIN motif family, member 1)
- Ano4 (anoctamin 4)
- Sema4d (sema domain, immunoglobulin domain (Ig), transmembrane domain (TM) and short cytoplasmic domain, (semaphorin) 4D)
- mt-Co3 (cytochrome c oxidase III, mitochondrial)
- Fgfr2 (fibroblast growth factor receptor 2)
- Abhd17b (abhydrolase domain containing 17B)
- Adi1 (acireductone dioxygenase 1)
- Bin1 (bridging integrator 1)
- Myo6 (myosin VI)
- Gatm (glycine amidinotransferase (L-arginine:glycine amidinotransferase))
- Foxn3 (forkhead box N3)
- Tubb4a (tubulin, beta 4A class IVA)
- Golga7 (golgin A7)
- Septin4 (septin 4)
- Sh3gl3 (SH3-domain GRB2-like 3)
- Zdhhc9 (zinc finger, DHHC domain containing 9)
- Pde4b (phosphodiesterase 4B, cAMP specific)
- Otud7b (OTU domain containing 7B)
- Grb14 (growth factor receptor bound protein 14)
- Scd2 (stearoyl-Coenzyme A desaturase 2)
- Slc48a1 (solute carrier family 48 (heme transporter), member 1)
- Cdc37l1 (cell division cycle 37-like 1)
- Ppp2r3a (protein phosphatase 2, regulatory subunit B'', alpha)
- Cilk1 (ciliogenesis associated kinase 1)
- Jam3 (junction adhesion molecule 3)
- Syt11 (synaptotagmin XI)
- Ypel2 (yippee like 2)
- Fth1 (ferritin heavy polypeptide 1)
- Plcl1 (phospholipase C-like 1)
- St6galnac3 (ST6 (alpha-N-acetyl-neuraminyl-2,3-beta-galactosyl-1,3)-N-acetylgalactosaminide alpha-2,6-sialyltransferase 3)
- Naaladl2 (N-acetylated alpha-linked acidic dipeptidase-like 2)
- Plekha1 (pleckstrin homology domain containing A1)
- Ptma (prothymosin alpha)
- Myo1d (myosin ID)
- Ccp110 (centriolar coiled coil protein 110)
- Ralgds (ral guanine nucleotide dissociation stimulator)
- Tsc22d4 (Tsc22 domain family, member 4)
- Reep3 (receptor accessory protein 3)
- Aatk (apoptosis-associated tyrosine kinase)
- Wipi1 (WD repeat domain, phosphoinositide interacting 1)
- Tmod1 (tropomodulin 1)
- Rnf7 (ring finger protein 7)
- St3gal4 (ST3 beta-galactoside alpha-2,3-sialyltransferase 4)
- Enpp2 (ectonucleotide pyrophosphatase/phosphodiesterase 2)
- Tmcc3 (transmembrane and coiled coil domains 3)
- Map6d1 (MAP6 domain containing 1)
- Dock10 (dedicator of cytokinesis 10)
- Slc44a1 (solute carrier family 44, member 1)
- Malat1 (metastasis associated lung adenocarcinoma transcript 1 (non-coding RNA))
- Sbf1 (SET binding factor 1)
- Bcar1 (breast cancer anti-estrogen resistance 1)
- Mapk8ip1 (mitogen-activated protein kinase 8 interacting protein 1)
- Frmd4b (FERM domain containing 4B)
- Josd2 (Josephin domain containing 2)
- Usp54 (ubiquitin specific peptidase 54)
- mt-Co1 (cytochrome c oxidase I, mitochondrial)
- Dnajb2 (DnaJ heat shock protein family (Hsp40) member B2)
- Sh3d19 (SH3 domain protein D19)
- Kcna1 (potassium voltage-gated channel, shaker-related subfamily, member 1)
- Dennd5a (DENN domain containing 5A)
- Gprc5b (G protein-coupled receptor, family C, group 5, member B)
- Cntn2 (contactin 2)
- Rnf220 (ring finger protein 220)
- Rab31 (RAB31, member RAS oncogene family)
- mt-Cytb (cytochrome b, mitochondrial)
- Arpc1a (actin related protein 2/3 complex, subunit 1A)
- Abca2 (ATP-binding cassette, sub-family A member 2)
- Rtkn (rhotekin)
- Ftl1 (ferritin light polypeptide 1)
- Garre1 (granule associated Rac and RHOG effector 1)
- Rap1a (Rap1a member of RAS oncogene family)
- Lamp1 (lysosomal-associated membrane protein 1)
- Map7 (microtubule-associated protein 7)
- St6gal1 (beta galactoside alpha 2,6 sialyltransferase 1)
- Desi1 (desumoylating isopeptidase 1)
- Phlpp1 (PH domain and leucine rich repeat protein phosphatase 1)
- Clic4 (chloride intracellular channel 4)
- Gna12 (guanine nucleotide binding protein, alpha 12)
- Kndc1 (kinase non-catalytic C-lobe domain (KIND) containing 1)
- mt-Atp6 (ATP synthase 6, mitochondrial)
- Sytl2 (synaptotagmin-like 2)
- Polr3e (polymerase (RNA) III (DNA directed) polypeptide E)
- Pacs2 (phosphofurin acidic cluster sorting protein 2)
- Rnf13 (ring finger protein 13)
- Cryab (crystallin, alpha B)
- Lgi3 (leucine-rich repeat LGI family, member 3)
- Cacna2d4 (calcium channel, voltage-dependent, alpha 2/delta subunit 4)
- Gm20687 (predicted gene 20687)
- Slc12a2 (solute carrier family 12, member 2)
- Itch (itchy, E3 ubiquitin protein ligase)
- Cd81 (CD81 antigen)
- Rcbtb1 (regulator of chromosome condensation (RCC1) and BTB (POZ) domain containing protein 1)
- 5031439G07Rik (RIKEN cDNA 5031439G07 gene)
- Erbin (Erbb2 interacting protein)
- Rhob (ras homolog family member B)
- Cdk19 (cyclin dependent kinase 19)
- Tspan2 (tetraspanin 2)
- Fryl (FRY like transcription coactivator)
- Sema6a (sema domain, transmembrane domain (TM), and cytoplasmic domain, (semaphorin) 6A)
- mt-Co2 (cytochrome c oxidase II, mitochondrial)
- Efnb3 (ephrin B3)
- Secisbp2l (SECIS binding protein 2-like)
- Ca2 (carbonic anhydrase 2)
- Daam1 (dishevelled associated activator of morphogenesis 1)
- Arrdc3 (arrestin domain containing 3)
- Ado (2-aminoethanethiol dioxygenase)
- Arhgap23 (Rho GTPase activating protein 23)
- Serinc5 (serine incorporator 5)
- Snx30 (sorting nexin family member 30)
- Ddr1 (discoidin domain receptor family, member 1)
- Wnk1 (WNK lysine deficient protein kinase 1)
- Urm1 (ubiquitin related modifier 1)
- Lzts2 (leucine zipper, putative tumor suppressor 2)
- Clmn (calmin)
- Bpgm (2,3-bisphosphoglycerate mutase)
- Sirt2 (sirtuin 2)
- Ablim2 (actin-binding LIM protein 2)
- Qki (quaking, KH domain containing RNA binding)
- Traf5 (TNF receptor-associated factor 5)
- Npc1 (NPC intracellular cholesterol transporter 1)
- Rdx (radixin)
- Kif13b (kinesin family member 13B)
- Pcyt2 (phosphate cytidylyltransferase 2, ethanolamine)
- Abl1 (Abl proto-oncogene 1, non-receptor tyrosine kinase)
- Cyth1 (cytohesin 1)
- Map4k4 (mitogen-activated protein kinase kinase kinase kinase 4)
- Qdpr (quinoid dihydropteridine reductase)
- Mbp (myelin basic protein)
- Kif13a (kinesin family member 13A)
- Chn2 (chimerin 2)
- Ppp1r16b (protein phosphatase 1, regulatory subunit 16B)

Down-regulated or lower (795):
1110004F10Rik, 1500011B03Rik, 1700030F04Rik, 2900097C17RIK, A230057D06Rik, Aak1, Abhd12, Abhd18, Abi2, AC149090.1, Acadl, Actg1, Actr2, Adam22, Aff4, Aftph, Agtpbp1, Ahcyl1, Ahi1, AI413582, Akap11, Akap6, Akap8, Akr1a1, Akt3,
Aktip, Aldoa, Amph, Ankrd11, Ankrd12, Ankrd17, Anp32a, Ap2b1, Apc, Araf, Arf1, Arf3, Arf5, Arfgef1, Arglu1, Arhgap21, Arhgap32, Arhgap5, Arih1, Arl6ip1, Arl8a, Arl8b, Arpc2, Arpc5l, Asap1,
Ash1l, Atf2, Atf4, Atp1b1, Atp2a2, Atp2b1, Atp5f1a, Atp5f1b, Atp5f1d, Atp5f1e, Atp5if1, Atp5mc1, Atp5me, Atp5mf, Atp5mg, Atp5mj, Atp5pb, Atp5pf, Atp6ap1, Atp6ap2, Atp6v0a1, Atp6v0b, Atp6v0d1, Atp6v0e2, Atp6v1a,
Atp6v1b2, Atp6v1c1, Atp6v1e1, Atp6v1f, Atp6v1g1, Atp9a, Atp9b, Atrx, Atxn10, B230219D22Rik, Bbln, BC005537, Bclaf1, Bicd1, Birc6, Bltp1, Bmpr2, Bmyc, Bola2, Bpnt2, Braf, Brd10, Brk1, Brwd1, Btbd9,
Bzw1, C1d, Cab39, Cacna2d1, Cacnb4, Cadm1, Cadps, Calm2, Calm3, Calr, Camk2n1, Camta1, Canx, Caprin1, Cask, Cbx1, Ccar1, Ccdc88a, Ccnt1, Ccnt2, Ccny, Cd47, Cdc42, Cdc50a, Cdh2,
Cdk17, Cdkl5, Cds2, Celf1, Celf2, Chd8, Chd9, Chka, Chm, Chmp4b, Chordc1, Chp1, Chtop, Cisd1, Clcn4, Clpp, Clstn1, Clta, Cltb, Cltc, Cnbp, Cnih1, Cnot4, Cnot6, Coa3,
Copa, Cops9, Cox14, Cox6a1, Cox6b1, Cox6c, Cox7a2, Cox7a2l, Cox7b, Cox7c, Coxfa4, Cpe, Cpeb3, Cpsf6, Crebbp, Crk, Csde1, Csmd1, Csnk1a1, Cstpp1, Ctcf, Ctnna2, Ctnnd2, Cttnbp2, Cyrib,
Dclk1, Ddah1, Ddhd2, Ddx24, Ddx3x, Ddx42, Ddx5, Ddx50, Dennd1a, Dennd5b, Desi2, Dgkb, Dhx30, Dip2c, Dlgap1, Dmd, Dnaja1, Dnajb14, Dnajb6, Dnajc5, Dnajc6, Dnajc8, Dock3, Dock9, Dpp6,
Dscam, Dusp3, Dusp8, Dync1i2, Dynll1, Dynll2, Dynlrb1, Dynlt3, Edf1, Eef1g, Ehbp1, Eid1, Eif1b, Eif2s2, Eif3a, Eif3h, Eif4a2, Eif4g3, Eif5, Eif5a, Eif5b, Elavl1, Elob, Eloc, Elof1,
Eml5, Eml6, Enah, Ep400, Epb41l1, Epc1, Eri3, Etnk1, Ewsr1, Exoc4, Faf1, Faim2, Fam133b, Fam171b, Fam193a, Fam219a, Fars2, Fbxl17, Fbxo11, Fbxw2, Fis1, Fkbp8, Frmd4a, Fry, Fubp1,
Rufy3, G3bp2, Gabarapl1, Gabarapl2, Gabbr1, Gapvd1, Gdi1, Gdi2, Gemin7, Ggnbp2, Ggps1, Ghitm, Gigyf2, Glg1, Glrb, Gm10036, Gm14820, GM26694, GM26848, Gm26917, Gm4131, Gm44511, Gm49164, Gm8186, Gm9493,
Gmfb, Gnaq, Gnas, Gnb1, Golga4, Golgb1, Gon4l, Gpatch8, Gpi1, Gria4, Grm7, Gsk3b, Gtf2a2, Gtf2h5, Guk1, H2az1, Hdgf, Hdgfl3, Hectd4, Heph, Herc1, Herc2, Higd2a, Hint1, Hmg20a,
Hmgn1, Hmgn3, Hnrnpa2b1, Hnrnpdl, Hnrnph3, Hnrnpk, Hnrnpl, Hnrnpr, Hnrnpu, Hnrnpul2, Hp1bp3, Hsbp1, Hsp90b1, Hspa4, Hspa4l, Hspe1, Hsph1, Huwe1, Ids, Ift20, Igf1r, Igf2bp3, Ilrun, Impact, Ip6k1,
Iqsec1, Itfg1, Itm2b, Bri3, Itm2c, Jph4, Kalrn, Kansl1, Kcnip4, Kcnk2, Kcnq1ot1, Kdg4, Kdm4c, Kdm5c, Khdrbs1, Kidins220, Kif1a, Kif21a, Kif3a, Kif5b, Kifap3, Klc1, Kmt2a, Large1, Larp4b, Lcor,
Lmbrd1, Lncpint, Lnpep, Lrrc4c, Lsamp, Ltap1, Luc7l, Luc7l3, Macf1, Macrod2, Man1a2, Map1b, Map1lc3a, Map2, Mapk1, Mapk8ip3, Mapre2, Mapre3, Mark3, Matr3, Mbd5, Mdga2, Mecp2, Med13l, Med28,
Mef2a, Meg3, Megf9, Mettl9, Mff, Micos10, Micu3, Mien1, Mif, Mkln1, Mlf2, Morf4l2, Pfn2, Mprip, Mrfap1, Mrpl20, Mrps12, Mrps24, Mrps26, Mrtfb, mt-Nd5, Mtch1, Mtcl1, Mtcl3, Mtif2,
Mtln, Mtpn, Mycbp2, Myl6, Myo9a, Naca, Nalcn, Nap1l5, Nav2, Ncald, Ncbp2as2, Ncdn, Nckap1, Ncoa1, Ncoa7, Ncor1, Drg1, Ndrg3, Ndufa2, Ndufa6, Ndufb10, Ndufb5, Ndufb9, Ndufc1, Ndufs4,
Ndufs6, Ndufv3, Nedd4, Nedd8, Negr1, Nisch, Nktr, Nlk, Nlrc4, Nop10, Npdc1, Npepps, Npm1, Nptn, Nrg1, Nrg3, Nrxn1, Nrxn2, Nrxn3, Nsd3, Nsf, Nucks1, Nudcd3, Nudt19, Nudt3,
Oaz1, Oaz2, Ociad1, Odf2, Oga, Ogt, Oip5os1, Opcml, Orc5, Otud7a, Oxct1, Oxr1, Pafah1b2, Pak3, Pam, Papola, Pbx1, Pcdh15, Pclo, Pcmt1, Pcnp, Pcsk1n, Pdap1, Pde4d, Pde4dip,
Pdpk1, Pebp1, Pfdn2, Pfdn5, Pgam1, Pgk1, Phc3, Phf14, Phf20l1, Pi4ka, Pias2, Pik3ca, Pin1, Pitpna, Pja2, Pkig, Pkm, Plekha5, Plekhm3, Pmm1, Pnisr, Pnma8b, Pnn, Polb, Pomp,
Ppfia2, Ppia, Ppig, Ppm1a, Ppm1b, Ppp1cb, Ppp1r12a, Ppp1r12b, Ppp1r2, Ppp1r9a, Ppp2ca, Ppp2r2c, Ppp4r3b, Ppp6r3, Ppt1, Prkacb, Prkar1a, Prkcb, Prrc2b, Prrc2c, Psip1, Psma7, Psmd11, Psmd7, Ptbp2,
Pten, Ptges3, Ptpa, Ptprn, Ptprs, Pum1, Pum2, Pura, Purb, Purg, R3hdm2, R3hdm4, Rab11fip2, Rab11fip4, Rab14, Rab1a, Rab2a, Rab6a, Rab6b, Rab7, Rabac1, Rabep1, Ralbp1, Ralgapa1, Ralgapb,
Ralyl, Rap1gds1, Rapgef2, Rasal2, Rbbp6, Rbfox1, Rbm25, Rbm26, Rbm27, Rbm4b, Rbm6, Rbx1, Retreg2, Rfx7, Rheb, Rlf, Rmdn1, Rn18s-rs5, Rnf11, Rnf14, Rnf187, Rock2, Rp9, Rpl10a, Rpl11,
Rpl17, Rpl22l1, Rpl24, Rpl27-ps3, Rpl3, Rpl30, Rpl34, Rpl35a, Rpl35rt, Rpl36, Rpl37, Rpl37a, Rpl38, Rpl39, Rpl5, Rpl7a-ps5, Rplp1, Rprd1a, Rprd2, Rps11, Rps16, Rps18, Rps18-ps5, Rps20, Rps26,
Rps28, Rps6kb1, Rps7, Rptor, Rsbn1l, Rtf1, Rtl8a, Rtl8b, Rtn1, Rtraf, Rundc3a, Samtor, Sbf2, Sbno1, Scaf8, Scamp1, Scfd1, Scmh1, Scoc, Scrn1, Sdha, Sec62, Sem1, Septin8, Serbp1,
Serinc1, Set, Setbp1, Setd5, Sf3b1, Sgip1, Sh3bgrl3, Skp1, Slc16a2, Slc22a17, Slc25a12, Slc25a23, Slc25a3, Slc25a4, Slc6a1, Sltm, Smap1, Smarca2, Smarcc2, Smdt1, Smg6, Smim10l1, Smim13, Snap25, Snap91,
Snhg11, Snrnp27, Snu13, Snx27, Snx3, Spag6l, Spag9, Spire1, Spock1, Sppl3, Spred1, Sptan1, Sptbn1, Srek1, Srgap2, Srgap3, Srp9, Srpk2, Srrm2, Srsf1, Srsf11, Srsf3, Srsf5, Srsf7, Ssbp2,
Ssr1, St13, Stag1, Strbp, Strn3, Stx12, Stx7, Stxbp1, Sub1, Sumf1, Sumo1, Sumo2, Sv2a, Swi5, Syn1, Syne1, Synj1, Syt1, Taf1c, Taok1, Taok3, Tbck, Tcaf1, Tecr, Tenm4,
Tgoln1, Timm13, Timm8b, Timp2, Tle5, Tm2d1, Tma7, Tmed9, Tmem132b, Tmx3, Tnik, Tnrc6c, Tomm22, Tomm5, Tomm7, Top1, Tpr, Trappc6b, Trappc9, Trim33, Trim44, Trmt1l, Tsc22d1, Tsn, Tspan5,
Tspan7, Tspyl1, Tspyl4, Ttc14, Ttc3, Tut4, U2surp, Ubb, Ube2d2a, Ube2d3, Ube2e1, Ube2k, Ube2w, Ube3a, Ube3c, Ubl5, Ubn2, Ubr1, Ubr3, Upp2, Uqcr10, Uqcr11, Uqcrh, Uqcrq, Uri1,
Usp22, Usp32, Usp34, Usp50, Usp9x, Vamp2, Vamp4, Vapa, Vcf1, Vps13b, Vps41, Vti1b, Wac, Wdfy3, Wdr33, Wdr7, Xiap, Xkr4, Xpo7, Xrn1, Yaf2, Ylpm1, Ywhab, Ywhag, Ywhah,
Ywhaz, Zbtb7a, Zc3h15, Zcrb1, Zfp148, Zfp207, Zfp280d, Zfp292, Zfp329, Zfp445, Zfp644, Zfp91, Zfr, Zfyve9, Zmat2, Zmym4, Zmynd11, Zscan26, Zwint

Gene list: Mouse 366 Oligo
